Disease: hereditary sensory neuropathy type 1F
Species: Drosophila melanogaster
Database: Alliance of Genome Resources disease annotations
Description: A hereditary sensory and autonomic neuropathy type 1 characterized by distal sensory impairment that appears during the second or third decade of life, resulting in painless ulceration of the feet with poor healing, which can progress to osteomyelitis, bone destruction, and amputation that has material basis in heterozygous mutation in the ATL3 gene on chromosome 11q13.
Identifier: DOID:0070154
Synonyms: hereditary sensory neuropathy type IF; HSN 1F; HSN1F; HSN IF
Parent terms: is a hereditary sensory and autonomic neuropathy type 1
Evidence codes: IEA electronic annotation

Associated genes (1):
- atl (atlastin): implicated via orthology, IEA based on ATL3 (Hsa)
